# DNA methylation on cytosine

Organism: Homo sapiens
Source: miEAA, miRPathDB GO Biological process mature

microRNAs (9):
- hsa-miR-200b-3p
- hsa-miR-200c-3p
- hsa-miR-369-5p
- hsa-miR-26a-5p
- hsa-miR-29b-3p
- hsa-miR-29c-3p
- hsa-miR-29c-5p
- hsa-miR-29a-3p
- hsa-miR-148a-3p
